Organism: Danio rerio
Source: Alliance of Genome Resources disease annotations
Evidence codes: IEA electronic annotation

Associated genes (78):
- sod2 (superoxide dismutase 2, mitochondrial): marker via orthology, IEA based on Sod2 (Rno)
- timp4.3 (TIMP metallopeptidase inhibitor 4, tandem duplicate 3): marker via orthology, IEA based on Timp4 (Rno)
- pla2g7 (phospholipase A2, group VII (platelet-activating factor acetylhydrolase, plasma)): implicated via orthology, IEA based on PLA2G7 (Hsa)
- mhc2d8.45b1 (major histocompatibility complex class II d8.45b1): implicated via orthology, IEA based on HLA-DRB1 (Hsa)
- p2ry12 (purinergic receptor P2Y12): implicated via orthology, IEA based on P2ry12 (Rno)
- zgc:64002 (zgc:64002): implicated via orthology, IEA based on NNMT (Hsa)
- crp7 (C-reactive protein 7): marker via orthology, IEA based on CRP (Hsa)
- naalad2 (N-acetylated alpha-linked acidic dipeptidase 2): implicated via orthology, IEA based on FOLH1 (Hsa)
- mmp14b (matrix metallopeptidase 14b (membrane-inserted)): marker via orthology, IEA based on MMP14 (Hsa), Mmp14 (Rno)
- mapk8b (mitogen-activated protein kinase 8b): implicated via orthology, IEA based on MAPK8 (Hsa)
- ifng1 (interferon gamma 1): marker via orthology, IEA based on Ifng (Rno)
- serpine1 (serpin peptidase inhibitor, clade E (nexin, plasminogen activator inhibitor type 1), member 1): implicated via orthology, IEA based on Serpine1 (Rno)
- slc19a1 (solute carrier family 19 member 1): implicated via orthology, IEA based on SLC19A1 (Hsa)
- sele (selectin E): marker via orthology, IEA based on Sell (Rno)
- zgc:123107 (zgc:123107): implicated via orthology, IEA based on HLA-DQA1 (Hsa)
- postnb (periostin, osteoblast specific factor b): marker via orthology, IEA based on POSTN (Hsa)
- mmp13a.1 (matrix metallopeptidase 13a, tandem duplicate 1): implicated via orthology, IEA based on MMP13 (Hsa)
- apoea (apolipoprotein Ea): implicated via orthology, IEA based on APOE (Hsa)
- itgam.2 (integrin, alpha M (complement component 3 receptor 3 subunit), tandem duplicate 2): marker via orthology, IEA based on ITGAM (Hsa)
- apcs (amyloid P component, serum): marker via orthology, IEA based on CRP (Hsa)
- itgav (integrin subunit alpha V): implicated via orthology, IEA based on ITGAV (Hsa)
- mhc2dgb (major histocompatibility complex class II DGB gene): implicated via orthology, IEA based on HLA-DRB1 (Hsa)
- mthfd1b (methylenetetrahydrofolate dehydrogenase (NADP+ dependent) 1b): implicated via orthology, IEA based on MTHFD1 (Hsa)
- apoeb (apolipoprotein Eb): implicated via orthology, IEA based on APOE (Hsa)
- mhc2daa (major histocompatibility complex class II DAA gene): implicated via orthology, IEA based on HLA-DQA1 (Hsa)
- hmox1b (heme oxygenase 1b): implicated via orthology, IEA based on HMOX1 (Hsa)
- mtr (5-methyltetrahydrofolate-homocysteine methyltransferase): implicated via orthology, IEA based on MTR (Hsa)
- si:busm1-194e12.8 (si:busm1-194e12.8): implicated via orthology, IEA based on HLA-DQA1 (Hsa)
- nos2a (nitric oxide synthase 2a, inducible): marker via orthology, IEA based on Nos2 (Rno)
- crp4 (C-reactive protein 4): marker via orthology, IEA based on CRP (Hsa)
- mhc2dab (major histocompatibility complex class II DAB gene): implicated via orthology, IEA based on HLA-DRB1 (Hsa)
- mhc2dga (major histocompatibility complex class II DGA gene): implicated via orthology, IEA based on HLA-DQA1 (Hsa)
- admb (adrenomedullin b): marker via orthology, IEA based on ADM (Hsa)
- dab2ipa (DAB2 interacting protein a): implicated via orthology, IEA based on DAB2IP (Hsa)
- timp4.2 (TIMP metallopeptidase inhibitor 4, tandem duplicate 2): marker via orthology, IEA based on Timp4 (Rno)
- si:dkey-159a18.1 (si:dkey-159a18.1): implicated via orthology, IEA based on SORT1 (Hsa)
- kng1 (kininogen 1): implicated via orthology, IEA based on Kng1 (Rno)
- loxa (lysyl oxidase a): implicated via orthology, IEA based on Lox (Rno)
- dab2ipb (DAB2 interacting protein b): implicated via orthology, IEA based on DAB2IP (Hsa)
- ccl38.6 (chemokine (C-C motif) ligand 38, duplicate 6): marker via orthology, IEA based on Ccl2 (Rno)
- mthfd1a (methylenetetrahydrofolate dehydrogenase (NADP+ dependent) 1a, methenyltetrahydrofolate cyclohydrolase, formyltetrahydrofolate synthetase): implicated via orthology, IEA based on MTHFD1 (Hsa)
- elna (elastin a): implicated via orthology, IEA based on ELN (Hsa), Eln (Rno)
- mmp2 (matrix metallopeptidase 2): marker via orthology, IEA based on MMP2 (Hsa), Mmp2 (Rno)
- tyms (thymidylate synthetase): implicated via orthology, IEA based on TYMS (Hsa)
- casp3a (caspase 3, apoptosis-related cysteine peptidase a): marker via orthology, IEA based on Casp3 (Rno)
- myh11a (myosin, heavy chain 11a, smooth muscle): marker via orthology, IEA based on MYH11 (Hsa)
- mtrr (5-methyltetrahydrofolate-homocysteine methyltransferase reductase): implicated via orthology, IEA based on MTRR (Hsa)
- sort1b (sortilin 1b): implicated via orthology, IEA based on SORT1 (Hsa)
- elnb (elastin b): implicated via orthology, IEA based on ELN (Hsa)
- adma (adrenomedullin a): marker via orthology, IEA based on ADM (Hsa)
- nr1h3 (nuclear receptor subfamily 1, group H, member 3): marker via orthology, IEA based on NR1H3 (Hsa)
- il10 (interleukin 10): marker via orthology, IEA based on Il10 (Rno)
- mmp30 (matrix metallopeptidase 30): implicated via orthology, IEA based on MMP12 (Hsa) | marker via orthology, IEA based on Mmp3 (Rno)
- mmp13b (matrix metallopeptidase 13b): implicated via orthology, IEA based on MMP13 (Hsa)
- mhc2dbb (major histocompatibility complex class II DBB gene): implicated via orthology, IEA based on HLA-DRB1 (Hsa)
- mmp14a (matrix metallopeptidase 14a (membrane-inserted)): marker via orthology, IEA based on MMP14 (Hsa), Mmp14 (Rno)
- faslg (Fas ligand (TNF superfamily, member 6)): marker via orthology, IEA based on Faslg (Rno)
- mthfr (methylenetetrahydrofolate reductase (NAD(P)H)): implicated via orthology, IEA based on MTHFR (Hsa)
- mmp9 (matrix metallopeptidase 9): marker via orthology, IEA based on MMP9 (Hsa) | implicated via orthology, IEA based on Mmp9 (Rno)
- crp3 (C-reactive protein 3): marker via orthology, IEA based on CRP (Hsa)
- sort1a (sortilin 1a): implicated via orthology, IEA based on SORT1 (Hsa)
- mhc2dcb (major histocompatibility complex class II DCB gene): implicated via orthology, IEA based on HLA-DRB1 (Hsa)
- nos2b (nitric oxide synthase 2b, inducible): marker via orthology, IEA based on Nos2 (Rno)
- pon1 (paraoxonase 1): implicated via orthology, IEA based on PON1 (Hsa)
- mapk8a (mitogen-activated protein kinase 8a): implicated via orthology, IEA based on MAPK8 (Hsa)
- ehf (ets homologous factor): implicated via orthology, IEA based on Ehf (Rno)
- ccl38.1 (chemokine (C-C motif) ligand 38, duplicate 1): marker via orthology, IEA based on Ccl2 (Rno)
- il1b (interleukin 1, beta): marker via orthology, IEA based on Il1b (Rno)
- crp5 (c-reactive protein, pentraxin-related 5): marker via orthology, IEA based on CRP (Hsa)
- fto (FTO alpha-ketoglutarate dependent dioxygenase): marker via orthology, IEA based on FTO (Hsa)
- ahcy (adenosylhomocysteinase): implicated via orthology, IEA based on AHCY (Hsa)
- ezh2 (enhancer of zeste 2 polycomb repressive complex 2 subunit): marker via orthology, IEA based on EZH2 (Hsa)
- casp3b (caspase 3, apoptosis-related cysteine peptidase b): marker via orthology, IEA based on Casp3 (Rno)
- crp6 (C-reactive protein 6): marker via orthology, IEA based on CRP (Hsa)
- ccl35.2 (chemokine (C-C motif) ligand 35, duplicate 2): marker via orthology, IEA based on Ccl2 (Rno)
- hmox1a (heme oxygenase 1a): implicated via orthology, IEA based on HMOX1 (Hsa)
- postna (periostin, osteoblast specific factor a): marker via orthology, IEA based on POSTN (Hsa)
- myh11b (myosin, heavy chain 11b, smooth muscle): marker via orthology, IEA based on MYH11 (Hsa)

Disease: abdominal aortic aneurysm
An aortic aneurysm that is located in the abdominal aorta.
Identifier: DOID:7693
Synonyms: AAA
Parent terms: is a aortic aneurysm
